# postcentral gyrus, right, bank of the central sulcus

Organism: Homo sapiens
Source: Harmonizome dataset Allen Brain Atlas Adult Human Brain Tissue Gene Expression Profiles
Set type: tissue
Association: gene-tissue associations by differential expression of gene across tissues
Measurement: gene expression by microarray

High expression (83):
- MAST4 (microtubule associated serine/threonine kinase family member 4)
- HES6 (hes family bHLH transcription factor 6)
- DMRT3 (doublesex and mab-3 related transcription factor 3)
- ETV4 (ETS variant transcription factor 4)
- PHLDB2 (pleckstrin homology like domain family B member 2)
- ITGA11 (integrin subunit alpha 11)
- AREG (amphiregulin)
- IL7R (interleukin 7 receptor)
- TRMT2B (tRNA methyltransferase 2B)
- VWA2 (von Willebrand factor A domain containing 2)
- SOST (sclerostin)
- EDNRA (endothelin receptor type A)
- CCL1 (C-C motif chemokine ligand 1)
- PLEKHH2 (pleckstrin homology, MyTH4 and FERM domain containing H2)
- PCDHB14 (protocadherin beta 14)
- ASPNAT (aspartate N-acetyltransferase)
- DPP4 (dipeptidyl peptidase 4)
- PIK3CG (phosphatidylinositol-4,5-bisphosphate 3-kinase catalytic subunit gamma)
- MPC2 (mitochondrial pyruvate carrier 2)
- JDP2 (Jun dimerization protein 2)
- PPARD (peroxisome proliferator activated receptor delta)
- GPR21 (G protein-coupled receptor 21)
- DIP2A (DIP2 acetate--CoA ligase A)
- STAC2 (SH3 and cysteine rich domain 2)
- ATP2B2 (ATPase plasma membrane Ca2+ transporting 2)
- ZBTB21 (zinc finger and BTB domain containing 21)
- CSN1S1 (casein alpha s1)
- ZNF575 (zinc finger protein 575)
- OSBPL3 (oxysterol binding protein like 3)
- ISLR (immunoglobulin superfamily containing leucine rich repeat)
- VSTM1 (V-set and transmembrane domain containing 1)
- PNKD (PNKD metallo-beta-lactamase domain containing)
- TECTA (tectorin alpha)
- GRID1 (glutamate ionotropic receptor delta type subunit 1)
- TMEM86B (transmembrane protein 86B)
- DRP2 (dystrophin related protein 2)
- PLAGL1 (PLAG1 like zinc finger 1)
- POTEF (POTE ankyrin domain family member F)
- SACK1D (scaffolding CK1 anchoring protein D)
- LRRN3 (leucine rich repeat neuronal 3)
- IMPA2 (inositol monophosphatase 2)
- SGCG (sarcoglycan gamma)
- POU6F2 (POU class 6 homeobox 2)
- LYSMD4 (LysM domain containing 4)
- TMT1B (thiol methyltransferase 1B)
- GOPC (golgi associated PDZ and coiled-coil motif containing)
- POU3F1 (POU class 3 homeobox 1)
- AKAP7 (A-kinase anchoring protein 7)
- PXDNL (peroxidasin like)
- SIK2 (salt inducible kinase 2)
- TBC1D1 (TBC1 domain family member 1)
- IGFBP2 (insulin like growth factor binding protein 2)
- PXYLP1 (2-phosphoxylose phosphatase 1)
- STKLD1 (serine/threonine kinase like domain containing 1)
- VIPR2 (vasoactive intestinal peptide receptor 2)
- DNAJC5G (DnaJ heat shock protein family (Hsp40) member C5 gamma)
- TMEM127 (transmembrane protein 127)
- SLC25A37 (solute carrier family 25 member 37)
- DGCR2 (DiGeorge syndrome critical region gene 2)
- ANKH (ANKH inorganic pyrophosphate transport regulator)
- ACTN4 (actinin alpha 4)
- SPATA22 (spermatogenesis associated 22)
- LINC01102 (long independently transcribed non-coding RNA 1102)
- CCDC47 (coiled-coil domain containing 47)
- CDRT15P3 (CDRT15 pseudogene 3)
- IGFL4 (IGF like family member 4)
- LMOD3 (leiomodin 3)
- ACSL6 (acyl-CoA synthetase long chain family member 6)
- VSTM2A (V-set and transmembrane domain containing 2A)
- SRL (sarcalumenin)
- SUSD5 (sushi domain containing 5)
- CMYA5 (cardiomyopathy associated 5)
- CSTF2T (cleavage stimulation factor subunit 2 tau variant)
- FGF18 (fibroblast growth factor 18)
- HTR1F (5-hydroxytryptamine receptor 1F)
- SLC39A14 (solute carrier family 39 member 14)
- LRRK2 (leucine rich repeat kinase 2)
- HGD (homogentisate 1,2-dioxygenase)
- HOOK3 (hook microtubule tethering protein 3)
- LOC652276 (potassium channel tetramerization domain containing 5 pseudogene)
- SFXN5 (sideroflexin 5)
- ETV5 (ETS variant transcription factor 5)
- JAM2 (junctional adhesion molecule 2)

Low expression (250):
GOLT1A, NXF2, IL26, BPHL, CLEC9A, PDCD4-AS1, C6orf141, TCF19, EEF1AKMT3, CHRNA5, NFE2, OBSCN, LCP1, ORC3, NSUN7, ADAMTS7P3, TCEA3, PADI6, SCP2D1-AS1, SLC24A5, MTHFD1L, SLC25A2, TMCO4, CDC25A, SLC16A11,
KCTD5, DEFB121, PIWIL2, RBM8A, MYRFL, BNIPL, HORMAD1, SWSAP1, RUNX1, DHRS2, OR5M9, OTULINL, P3H4, UGT1A9, HSPA1L, PYDC1, SPPL2C, VMO1, HAMP, KRTAP19-2, VSIG4, DUSP13B, SPC25, CCT5, ADGRF2P,
ACTR8, TRIM55, CMTM2, SERHL, CDK2, CLCA1, KAAG1, SARNP, B4GALT7, SLC22A25, LILRB4, STX17-AS1, PYCARD, C6orf52, DOK1, C5AR1, GAB3, CYP2D7, TASL, NID1, CYP7A1, IL22RA2, CD151, BCL2L10, FAM3D,
LOC391722, LILRA4, ARHGAP5-AS1, FOLR2, NCF1C, C22orf23, HLA-DMB, ZFP90, TRIM24, CPB1, ACSM1, CASP1, SNX2, ASB9, RASAL3, ZNF185, CARMIL3, RGS22, CLEC7A, AK9, HLA-DPB2, BAGE, LRRN4CL, ALOX5, PLP2,
LOC649330, CD83, TOPORS, OAZ3, C10orf62, LILRB3, PM20D2, RIPK4, MYH15, ZIK1, TRAIP, TESMIN, PRSS36, SYK, SCAPER, GNLY, B4GALT1, DNAJC12, OR4K1, TFAMP1, TRIM27, HKDC1, SOCS3, CCDC142, C1QA,
RNASEH2A, HLA-DPA1, APOBR, SLA, DMRT1, HDHD3, HTR6, CCDC18, MAGEA12, MATN2, PDCD5, HLA-DQB2, KPNB1, LOC440934, HLA-DRA, CLEC4A, APOO, SSTR5, DCAF8L1, TRAPPC2L, PCDHA8, OR1D2, CHPF, ASS1, HLA-DQA1,
B3GNT5, SRSF6, TXNRD3, SERPINB10, OR5AP2, ATXN7, STYXL2, COPG2, LCN9, TDRD12, SHBG, USP29, CLTCL1, OR4C12, DPH5, HOXB3, NAALADL1, PSME2, BAALC-AS2, GABRR3, MAF, E2F5, PHF1, CD247, PIK3R6,
PTPN6, PYGL, KCNE1, GPR34, POTEI, CEP83-DT, ZNF683, ZNF528, ACP5, UTS2, WTIP, BARX2, SPATC1, FOXD2, OR2C1, OR6C2, CD33, TAS2R41, PLIN4, CARD17P, ATXN3, KRTAP20-3, PKIB, HCST, DNASE1,
ONECUT1, FOXN3-AS1, HNF1A, ABCC11, PATL2, MAPK3, FABP1, UNG, PGM5-AS1, NAGK, CENPM, HAND2, RAVER2, TENT5B, NXN, GRAMD2A, ADISSP, RANBP3, B3GNT8, RBM42, OLIG3, CCL14, SPMIP4, FCGR1BP, GAFA1,
MTHFS, SNTG2, IL1B, FCGR2A, CCDC148, GLYATL1P4, PRPF40A, CRCT1, SLX9P1, ZNF589, LRRC3B, KLRB1, PRRG4, SLC52A1, TMEM272, SHH, GHR, HACD4, HEY1, PSG11, LMX1B, TMEM86A, MPO, MAGEA10, NHSL1
